Gene list: regulation of axon extension involved in regeneration (GO:0048690)
Species: Caenorhabditis elegans
Database: WormEnrichr library Coexpression Predicted GO Biological Process 2018
Set type: genes predicted for the term from their co-expression with genes already linked to it

Genes (200):
aat-5, abt-2, abts-3, ace-1, ace-2, acy-1, acy-3, aex-3, apa-2, atgp-1, B0198.3, bar-1, bug-1, C24A8.6, camt-1, catp-1, cca-1, ccb-1, ccch-1, cccp-1, cdk-14, cebp-1, ceh-18, cfi-1, che-12,
che-3, ckr-2, clip-1, clp-4, cpna-1, cpna-5, cst-2, daf-4, daf-5, deb-1, dep-1, dgk-1, dlk-1, dop-5, dyc-1, dyn-1, dys-1, egl-10, egl-15, egl-19, egl-2, egl-44, egl-8, eps-8, exc-5,
exc-7, F10E7.9, F21D12.3, F43B10.1, F54D1.6, fbxl-1, feh-1, fos-1, frm-1, frm-3, gap-1, gar-3, gbb-1, gcy-22, gid-2, gpa-7, gpcp-1, grk-2, hda-4, hif-1, hlb-1, hlh-11, hlh-30, ida-1, ikb-1,
ipla-2, ist-1, jac-1, jnk-1, jph-1, jun-1, kcc-2, kin-1, kin-2, kin-29, kin-36, klc-2, lad-2, let-756, lfe-2, lgc-39, lgc-50, lin-14, lin-18, lin-2, lin-59, madd-2, magi-1, marc-5, mef-2,
mgl-2, mlk-1, mnk-1, mrp-1, mrp-2, nca-2, ncr-1, nep-2, nhl-1, nhr-3, nhr-6, nhx-4, nipi-3, nlg-1, nlp-14, olrn-1, pac-1, par-1, pat-12, pde-1, pde-4, pde-6, pdfr-1, plc-1, plx-2,
pry-1, ptl-1, ptp-3, qui-1, rbc-1, rbf-1, rei-2, rfip-1, rig-6, rrc-1, sad-1, saeg-1, sek-1, sem-4, shn-1, siah-1, slo-1, slo-2, sma-9, soc-2, spc-1, sta-2, sup-12, sup-37, svh-5,
syd-1, syg-1, syx-2, tank-1, tat-2, tax-6, tmc-1, toca-1, tom-1, tpa-1, trk-1, tub-2, twk-7, twk-8, uig-1, unc-10, unc-103, unc-104, unc-13, unc-14, unc-16, unc-18, unc-2, unc-31, unc-33,
unc-36, unc-41, unc-43, unc-44, unc-49, unc-51, unc-53, unc-64, unc-68, unc-7, unc-70, unc-73, unc-79, unc-80, unc-82, unc-83, unc-9, unc-96, vhp-1, zag-1, ZC190.4, zfh-2, zfp-1, zip-2, zoo-1
